Organism: Homo sapiens
Source: miEAA, miRPathDB GO Biological process mature

microRNAs (1):
hsa-miR-605-5p

microRNA set: myotome development
